NRCAM (Homo sapiens): relations recorded in curated interaction databases

NRCAM interacts with ANK2 (HPRD) [PMID 11449000]; CDK9 (BioGRID) [PMID 35831314]; CNTN2 (BioGRID/HPRD) [PMID 12139915]; FRMD5 (IntAct/BioGRID) [PMID 24366813, 33961781]; GLUD1 (BioGRID) [PMID 35831314]; HNF4A (BIND) [PMID 14988562]; HSPA12A (IntAct/BioGRID) [PMID 12421765]; LCOR (IntAct) [PMID 35914814]; LGALS1 (BioGRID) [PMID 33961781]; LNX1 (BioGRID) [PMID 22889411]; MACF1 (IntAct/BioGRID/HPRD) [PMID 12421765]; MAGI3 (IntAct/BioGRID/HPRD) [PMID 12421765]; MAPT (IntAct) [PMID 35063084]; MKRN2 (BioGRID) [PMID 32460013]; MVK (BioGRID) [PMID 35831314]; NEK4 (IntAct/BioGRID) [PMID 25798074]; NFASC (HPRD) [PMID 11724816]; NTRK1 (BioGRID) [PMID 25921289]; OAT (BioGRID) [PMID 35831314]; PTEN (BioGRID) [PMID 30631154]; PTPN23 (BioGRID) [PMID 35831314]; PTPRB (BioGRID/HPRD) [PMID 9049255]; RSPH1 (IntAct) [PMID 35914814]; TRIM67 (BioGRID) [PMID 36215168]; VIRMA (BioGRID) [PMID 29507755].
NRCAM interacts with VPS26C (IntAct) [PMID 35914814]; YTHDF2 (BioGRID) [PMID 35831314].